Organism: Homo sapiens
Source: Enrichr library PFOCR Pathways 2023
Set type: genes read from a pathway figure of a published paper
Resource: https://pfocr.wikipathways.org/

Genes (11):
PLP2, DEPTOR, MTOR, RHEB, PDK1, IRS1, EIF4E, TSC2, TSC1, PTEN, RICTOR

Gene set: PMC7215987 F1
Study: PMC7215987
